# gtp-binding-proteins

Organism: Homo sapiens
Source: Harmonizome dataset Phosphosite Textmining Biological Term Annotations
Set type: biological term
Association: protein-biological term associations by occurrence of biological term in abstracts of publications describing phosphosite on protein
Measurement: association by text-mining

Genes (192):
GRM2, RAP1A, VAV2, IGF1R, RHOT2, ITGB3, CDKN1A, PREX1, ATF2, CTTN, CDKN1B, RAB5A, SNCA, AJUBA, CACNA1B, GNAZ, EPHA3, MMP14, PRDX6, AKT1, NCF1, MAPK9, TGM2, RACK1, PAK3,
C5AR1, EZR, MYL12B, MAP2K6, ADD1, GRIK1, CDK5, MSN, NFKBIB, KCNJ3, LIMK1, PIP5K1C, NOS3, PTK2B, MAP2K4, CASR, BCAR1, PPP1R1B, IQGAP2, MAPK1, KCNJ5, CHEK2, RAB5B, PLA2G4A, ARRB2,
ARHGAP33, PRKCD, EPHA2, WASF3, NIFK, RHOQ, DPYSL2, PAK5, VASP, DCX, BCL2, SMAD2, CBL, CHN2, ADRA2A, TP53, GTF2I, NFKBIE, STMN1, PKN2, GNB1, PXN, NGEF, STAT5B, MPZ,
PDCL, PPP1R9B, ATM, DOCK1, UBE2R2, GRK2, SDC2, AGAP2, VIM, GABRB1, STAT5A, RND3, VAV1, ATF4, DSTN, DAB1, KIT, YAP1, FHOD1, SRC, IRS1, KDR, TGFB1I1, ARHGDIA, PTPN6,
RHOU, RAC1, ADRB3, PTK2, DCD, PTPRE, RASGRF2, HCLS1, CHUK, RRAD, MYL9, METTL1, RHOT1, RET, RGS3, PTGIR, KCNA2, GNAI2, PAK1, WASF2, CFL1, NOXA1, AVPR2, RDX, KRT8,
PRPF19, GNA13, RIMS1, OPRD1, FLT3, JUN, ARHGEF2, PTPRA, RPS6KA1, IKBKB, ARHGAP5, ATR, EGFR, GNA11, PPP1R12A, CALD1, RPS6KB1, GABRB3, PDGFRB, BRAF, GSK3B, DAPK3, SHC1, S1PR1, PRKD3,
IQGAP1, CTNNB1, RAF1, RALGAPA2, ATP1A1, EFNB2, CRK, NF2, CNR1, GRK5, RGS7, OPRM1, ADRB2, CAV1, NFKBIA, CCKAR, MAP2K1, NFKB1, RAPGEF1, STAT1, PLCG1, PDC, PAK2, GNG12, RAB4A,
RAB3IP, EEF1A2, ARHGAP24, MAPK3, RELA, MAPK14, MAPK8, STAT3, RB1, PKN1, RAP1B, PLCB3, PFN1, AKAP13, BAD, GNAQ, TRPC6
